# corticosteroid

Organism: Homo sapiens
Source: Harmonizome dataset GeneRIF Biological Term Annotations
Set type: biological term
Association: gene-biological term associations from literature-supported statements describing functions of genes
Measurement: association by literature curation

Genes (40):
HSPA4, HSD11B2, TGFB1, MIF, HDAC2, PTAFR, CCL24, DUSP1, C3, PDGFRA, GLCCI1, PPP5C, ORMDL3, FIP1L1, CYP11B1, NPHS2, TSC22D3, HDAC1, DPP4, HPX, HSP90AA1, SERPINA6, STIP1, SET, MUC1,
SCNN1B, ABCB1, IL12A, LEP, IL5, NR3C2, SCNN1G, CYP11B2, NUP214, GATA6, NR3C1, IFNL3, CCL11, HIF1A, POSTN
